ciglitazone
Homo sapiens, Harmonizome dataset CTD Gene-Chemical Interactions

An aromatic ether that consists of 1,3-thiazolidine-2,4-dione with position 5 substituted by a 4-[(1-methylcyclohexyl)methoxy]benzyl group. A selective PPARgamma agonist. (Chemical Entities of Biological Interest Ontology, CHEBI_64227)

Link: http://ctdbase.org/detail.go?type=chem&acc=C039671
Set type: chemical
Association: gene-chemical associations by manual literature curation
Measurement: association by literature curation

Genes (52):
- ABCB11 (ATP binding cassette subfamily B member 11)
- AGT (angiotensinogen)
- BAD (BCL2 associated agonist of cell death)
- BAX (BCL2 associated X, apoptosis regulator)
- BCL2 (BCL2 apoptosis regulator)
- BID (BH3 interacting domain death agonist)
- CASP3 (caspase 3)
- CASP8 (caspase 8)
- CASP9 (caspase 9)
- CCL5 (C-C motif chemokine ligand 5)
- CCNA2 (cyclin A2)
- CCND1 (cyclin D1)
- CDH1 (cadherin 1)
- CDK1 (cyclin dependent kinase 1)
- CDK4 (cyclin dependent kinase 4)
- CDKN1A (cyclin dependent kinase inhibitor 1A)
- CREBBP (CREB binding lysine acetyltransferase)
- DDIT3 (DNA damage inducible transcript 3)
- DIO2 (iodothyronine deiodinase 2)
- EGFR (epidermal growth factor receptor)
- EIF2A (eukaryotic translation initiation factor 2A)
- EIF2AK3 (eukaryotic translation initiation factor 2 alpha kinase 3)
- GAST (gastrin)
- GYS2 (glycogen synthase 2)
- ICAM1 (intercellular adhesion molecule 1)
- IFNG (interferon gamma)
- IL1B (interleukin 1 beta)
- IL2 (interleukin 2)
- IL6 (interleukin 6)
- JUN (Jun proto-oncogene, AP-1 transcription factor subunit)
- LIF (LIF interleukin 6 family cytokine)
- MAPK1 (mitogen-activated protein kinase 1)
- MAPK3 (mitogen-activated protein kinase 3)
- MYC (MYC proto-oncogene, bHLH transcription factor)
- NCOA1 (nuclear receptor coactivator 1)
- NFKB1 (nuclear factor kappa B subunit 1)
- NFKBIA (NFKB inhibitor alpha)
- NOS2 (nitric oxide synthase 2)
- NR2F1 (nuclear receptor subfamily 2 group F member 1)
- NR3C1 (nuclear receptor subfamily 3 group C member 1)
- PARP1 (poly(ADP-ribose) polymerase 1)
- PPARA (peroxisome proliferator activated receptor alpha)
- PPARG (peroxisome proliferator activated receptor gamma)
- PTGS2 (prostaglandin-endoperoxide synthase 2)
- RAF1 (Raf-1 proto-oncogene, serine/threonine kinase)
- RARB (retinoic acid receptor beta)
- RELA (RELA proto-oncogene, NF-kB subunit)
- STAR (steroidogenic acute regulatory protein)
- STAT3 (signal transducer and activator of transcription 3)
- TBC1D4 (TBC1 domain family member 4)
- TGFB1 (transforming growth factor beta 1)
- THRA (thyroid hormone receptor alpha)
